Relations of Homo sapiens YIF1A in curated interaction databases, through Pathway Commons

YIF1A interacts with ACTB (HPRD) [PMID 12963728]; ACTL6A (HPRD) [PMID 12963728]; AOC2 (BioGRID) [PMID 33961781]; APEX1 (BioGRID) [PMID 28986522]; APOA5 (IntAct/BioGRID) [PMID 32296183]; APP (IntAct/BioGRID) [PMID 25959826]; AQP6 (IntAct/BioGRID) [PMID 32296183]; ATP13A2 (IntAct/BioGRID) [PMID 22645275]; ATP2A1 (BioGRID) [PMID 34079125]; B3GAT1 (BioGRID) [PMID 34079125]; BNIP2 (IntAct/BioGRID) [PMID 32296183]; BRD8 (HPRD) [PMID 12963728]; BSCL2 (BioGRID) [PMID 33961781]; C19orf38 (BioGRID) [PMID 33961781]; C4orf3 (IntAct/BioGRID) [PMID 32296183]; CACNG4 (BioGRID) [PMID 26186194]; CASP6 (IntAct) [PMID 32814053]; CD79A (IntAct/BioGRID) [PMID 32296183]; CDC42 (BioGRID) [PMID 31871319]; CDK2AP2 (IntAct/BioGRID) [PMID 21900206]; CERS2 (IntAct/BioGRID) [PMID 32296183]; CFTR (IntAct) [PMID 36012204]; CHRND (BioGRID) [PMID 33961781]; CLEC5A (BioGRID) [PMID 26186194]; CLN6 (IntAct) [PMID 30177828].
YIF1A interacts with CLRN2 (BioGRID) [PMID 33961781]; CNRIP1 (IntAct/BioGRID) [PMID 32296183]; COPE (BioGRID) [PMID 35271311]; CST6 (IntAct/BioGRID) [PMID 32296183]; DMAP1 (HPRD) [PMID 12963728]; DPEP2 (BioGRID) [PMID 26186194]; EBP (IntAct/BioGRID) [PMID 32296183]; ELOVL4 (IntAct/BioGRID) [PMID 32296183]; EMD (BioGRID) [PMID 34079125]; EP400 (HPRD) [PMID 12963728]; EPC1 (HPRD) [PMID 12963728]; ERGIC1 (BioGRID) [PMID 34079125]; ERGIC3 (IntAct/BioGRID) [PMID 32296183]; FAM210B (IntAct/BioGRID) [PMID 32296183]; FARS2 (IntAct/BioGRID) [PMID 32296183]; FCER1G (BioGRID) [PMID 32296183]; FFAR2 (IntAct/BioGRID) [PMID 32296183]; FHIP2A (IntAct) [PMID 34882091]; GAS7 (IntAct/BioGRID) [PMID 32296183]; GJA8 (IntAct/BioGRID) [PMID 32296183]; GJD3 (BioGRID) [PMID 34079125]; GPR37 (IntAct/BioGRID) [PMID 28298427]; GPR42 (IntAct/BioGRID) [PMID 32296183]; GPX8 (IntAct/BioGRID) [PMID 32296183]; GRN (IntAct) [PMID 32814053].
YIF1A interacts with HIF1AN (BioGRID) [PMID 26972000]; HNF4A (BIND) [PMID 14988562]; HRAS (IntAct) [PMID 30194290]; HSD17B11 (IntAct/BioGRID) [PMID 32296183, 34079125]; HSD3B7 (BioGRID) [PMID 34079125]; HSPA1A (HPRD) [PMID 12963728]; HSPA1B (HPRD) [PMID 12963728]; HSPA4 (BioGRID) [PMID 35271311]; HTT (IntAct) [PMID 32814053]; ING3 (HPRD) [PMID 12963728]; JOSD2 (IntAct/BioGRID) [PMID 32296183]; KAT5 (HPRD) [PMID 12963728]; KDSR (BioGRID) [PMID 33961781]; KIR2DL4 (BioGRID) [PMID 33961781]; LAMP2 (IntAct) [PMID 32814053]; LAMP3 (BioGRID) [PMID 34079125]; LMBR1L (BioGRID) [PMID 31073040]; LNPK (IntAct/BioGRID) [PMID 32296183]; LSS (IntAct/BioGRID) [PMID 32296183]; MAPT (IntAct) [PMID 35063084]; MARCHF5 (IntAct/BioGRID) [PMID 32296183]; MAX (BIND) [PMID 12808131]; MEAF6 (HPRD) [PMID 12963728]; MGST3 (IntAct/BioGRID) [PMID 32296183]; MIEF2 (IntAct/BioGRID) [PMID 32296183].
YIF1A interacts with MLLT1 (IntAct/BioGRID) [PMID 32296183]; MMGT1 (IntAct/BioGRID) [PMID 32296183]; MORF4L1 (HPRD) [PMID 12963728]; MORF4L2 (HPRD) [PMID 12963728]; MRGBP (HPRD) [PMID 12963728]; MSMO1 (IntAct/BioGRID) [PMID 32296183]; MTERF3 (IntAct/BioGRID) [PMID 32296183]; MYC (BIND) [PMID 12808131]; MYG1 (IntAct/BioGRID) [PMID 32296183]; NCSTN (IntAct/BioGRID) [PMID 26496610]; NDRG4 (IntAct/BioGRID) [PMID 32296183]; NRAS (IntAct/BioGRID) [PMID 30194290]; NUP155 (BioGRID) [PMID 34079125]; OTULINL (BioGRID) [PMID 31056421]; PCDHGB4 (IntAct/BioGRID) [PMID 28514442, 33961781]; PLEKHF2 (IntAct/BioGRID) [PMID 32296183]; POMK (BioGRID) [PMID 26186194]; PPIF (IntAct/BioGRID) [PMID 32296183]; PRKN (BioGRID) [PMID 35256949]; PTGES (IntAct/BioGRID) [PMID 32296183]; PTPN9 (IntAct/BioGRID) [PMID 32296183]; RAB5C (BioGRID) [PMID 34079125]; RAN (IntAct) [PMID 32814053]; RBFA (IntAct/BioGRID) [PMID 32296183]; REEP2 (IntAct/BioGRID) [PMID 32296183].
YIF1A interacts with REEP4 (IntAct/BioGRID) [PMID 32296183]; REEP5 (BioGRID) [PMID 34079125]; RHOA (BioGRID) [PMID 31871319]; RIC3 (IntAct/BioGRID) [PMID 32296183]; RNF144A (IntAct/BioGRID) [PMID 32296183]; RNF4 (BioGRID) [PMID 29180619]; RPN1 (BioGRID) [PMID 34079125]; RUVBL1 (HPRD) [PMID 12963728]; RUVBL2 (HPRD) [PMID 12963728]; SCAP (BioGRID) [PMID 33961781]; SCN3B (IntAct/BioGRID) [PMID 32296183]; SCN4B (IntAct/BioGRID) [PMID 32296183]; SDCBP (IntAct/BioGRID) [PMID 32296183]; SEC23IP (IntAct/BioGRID) [PMID 32296183]; SEC24C (BioGRID) [PMID 35271311]; SEC61B (BioGRID) [PMID 34079125]; SEC62 (BioGRID) [PMID 34079125]; SH3GLB1 (IntAct) [PMID 32814053]; SIDT2 (BioGRID) [PMID 33961781]; SLAMF7 (IntAct/BioGRID) [PMID 26186194, 28514442, 33961781]; SLC10A1 (IntAct/BioGRID) [PMID 32296183]; SLC22A6 (BioGRID) [PMID 33961781]; SLC34A1 (HPRD) [PMID 11099500]; SLC35C2 (IntAct/BioGRID) [PMID 32296183]; SNX10 (IntAct/BioGRID) [PMID 32296183].
YIF1A interacts with SNX11 (IntAct/BioGRID) [PMID 32296183]; SNX2 (IntAct/BioGRID) [PMID 32296183]; SSR1 (BioGRID) [PMID 34079125]; SYTL2 (IntAct/BioGRID) [PMID 32296183]; SYTL5 (IntAct/BioGRID) [PMID 32296183]; TAF1 (BIND) [PMID 12808131]; TCTN3 (IntAct/BioGRID) [PMID 26638075]; TIMMDC1 (IntAct/BioGRID) [PMID 32296183]; TMED10 (BioGRID) [PMID 35271311]; TMEM139 (IntAct/BioGRID) [PMID 32296183]; TMEM14B (IntAct/BioGRID) [PMID 32296183]; TMEM17 (IntAct/BioGRID) [PMID 26638075, 32296183]; TMEM225B (IntAct/BioGRID) [PMID 32296183]; TMEM248 (IntAct/BioGRID) [PMID 32296183]; TMEM31 (BioGRID) [PMID 32296183]; TMEM9B (IntAct/BioGRID) [PMID 28514442]; TMX2 (IntAct/BioGRID) [PMID 32296183]; TRRAP (HPRD) [PMID 12963728]; VAPA (IntAct/BioGRID) [PMID 23736259, 26496610]; VAPB (IntAct) [PMID 23736259]; VKORC1 (BioGRID) [PMID 21103663]; VMA21 (IntAct/BioGRID) [PMID 32296183]; WDFY2 (IntAct/BioGRID) [PMID 32296183]; WFS1 (IntAct) [PMID 32814053]; YEATS4 (HPRD) [PMID 12963728].
YIF1A interacts with YIPF4 (IntAct/BioGRID) [PMID 32296183]; YIPF5 (IntAct/BioGRID/HPRD) [PMID 15990086, 23736259, 26496610, 32296183, 35271311]; ZDHHC16 (IntAct/BioGRID) [PMID 32296183]; ZDHHC17 (IntAct/BioGRID) [PMID 24705354]; ZFYVE21 (IntAct/BioGRID) [PMID 32296183]; ZFYVE27 (IntAct/BioGRID) [PMID 32296183]; ZNRF4 (IntAct/BioGRID) [PMID 28514442, 33961781].